Organism: Homo sapiens
Source: Harmonizome dataset GeneRIF Biological Term Annotations
Set type: biological term
Association: gene-biological term associations from literature-supported statements describing functions of genes
Measurement: association by literature curation

Genes (25):
MT-ATP6 NME1 NME4 HTT IRGM PRELID1 CRLS1 HADHA CASP8 BAX DNAJC19 BID STOML2 NLRP3 BECN1 TNFSF10 PLSCR3 CYP1B1 CYCS CPT1A ATP8B1 TRIAP1 SPART THEM5 TAFAZZIN

Gene list: cardiolipin
A phosphatidylglycerol composed of two molecules of phosphatidic acid covalently linked to a molecule of glycerol. (Chemical Entities of Biological Interest Ontology, CHEBI_28494)
